# Necroptosis

Organism: Mus musculus
Source: miEAA, KEGG mature

microRNAs (233):
mmu-let-7a-5p, mmu-let-7b-5p, mmu-let-7c-5p, mmu-let-7d-5p, mmu-let-7e-5p, mmu-let-7f-5p, mmu-let-7g-5p, mmu-let-7i-5p, mmu-miR-105, mmu-miR-106a-5p, mmu-miR-106b-5p, mmu-miR-10a-5p, mmu-miR-10b-5p, mmu-miR-1187, mmu-miR-1192, mmu-miR-1194, mmu-miR-1195, mmu-miR-1198-5p, mmu-miR-1199-5p, mmu-miR-122-5p, mmu-miR-124-3p, mmu-miR-1249-3p, mmu-miR-1251-5p, mmu-miR-125a-3p, mmu-miR-125a-5p,
mmu-miR-125b-5p, mmu-miR-1264-3p, mmu-miR-129-1-3p, mmu-miR-129-2-3p, mmu-miR-129-5p, mmu-miR-132-3p, mmu-miR-134-5p, mmu-miR-135a-2-3p, mmu-miR-136-5p, mmu-miR-142a-3p, mmu-miR-143-3p, mmu-miR-145a-5p, mmu-miR-146a-3p, mmu-miR-146a-5p, mmu-miR-146b-5p, mmu-miR-148a-3p, mmu-miR-148b-3p, mmu-miR-149-5p, mmu-miR-150-5p, mmu-miR-152-3p, mmu-miR-155-5p, mmu-miR-15a-5p, mmu-miR-16-5p, mmu-miR-17-5p, mmu-miR-181a-5p,
mmu-miR-181b-1-3p, mmu-miR-182-5p, mmu-miR-187-3p, mmu-miR-1892, mmu-miR-1894-5p, mmu-miR-1895, mmu-miR-1896, mmu-miR-1897-3p, mmu-miR-1904, mmu-miR-193a-3p, mmu-miR-193b-3p, mmu-miR-194-5p, mmu-miR-1946a, mmu-miR-1946b, mmu-miR-1953, mmu-miR-1955-3p, mmu-miR-1958, mmu-miR-195a-5p, mmu-miR-1960, mmu-miR-1961, mmu-miR-1969, mmu-miR-19a-3p, mmu-miR-19b-3p, mmu-miR-1b-5p, mmu-miR-202-3p,
mmu-miR-203-3p, mmu-miR-204-5p, mmu-miR-205-5p, mmu-miR-20a-5p, mmu-miR-210-3p, mmu-miR-212-3p, mmu-miR-216a-5p, mmu-miR-216b-5p, mmu-miR-219a-5p, mmu-miR-21a-5p, mmu-miR-22-3p, mmu-miR-223-3p, mmu-miR-23a-3p, mmu-miR-23b-3p, mmu-miR-24-3p, mmu-miR-26a-5p, mmu-miR-27a-3p, mmu-miR-290a-3p, mmu-miR-290a-5p, mmu-miR-292a-3p, mmu-miR-292a-5p, mmu-miR-296-3p, mmu-miR-297a-5p, mmu-miR-297b-3p, mmu-miR-297b-5p,
mmu-miR-297c-5p, mmu-miR-298-5p, mmu-miR-29a-3p, mmu-miR-29b-3p, mmu-miR-3064-5p, mmu-miR-3065-5p, mmu-miR-3069-5p, mmu-miR-3075-5p, mmu-miR-3076-5p, mmu-miR-3079-5p, mmu-miR-3082-3p, mmu-miR-3082-5p, mmu-miR-3085-3p, mmu-miR-3087-3p, mmu-miR-3089-5p, mmu-miR-3095-5p, mmu-miR-3097-3p, mmu-miR-3097-5p, mmu-miR-3098-3p, mmu-miR-30e-5p, mmu-miR-3100-5p, mmu-miR-3102-3p, mmu-miR-3104-5p, mmu-miR-3105-3p, mmu-miR-3106-5p,
mmu-miR-3108-5p, mmu-miR-3109-3p, mmu-miR-3110-5p, mmu-miR-3112-5p, mmu-miR-324-3p, mmu-miR-329-3p, mmu-miR-338-5p, mmu-miR-339-5p, mmu-miR-340-5p, mmu-miR-3471, mmu-miR-3473c, mmu-miR-3473d, mmu-miR-34a-5p, mmu-miR-350-3p, mmu-miR-351-5p, mmu-miR-3572-3p, mmu-miR-362-3p, mmu-miR-362-5p, mmu-miR-363-5p, mmu-miR-375-3p, mmu-miR-376b-3p, mmu-miR-376c-3p, mmu-miR-377-3p, mmu-miR-380-3p, mmu-miR-381-3p,
mmu-miR-384-3p, mmu-miR-425-5p, mmu-miR-429-3p, mmu-miR-434-3p, mmu-miR-448-3p, mmu-miR-449a-5p, mmu-miR-450b-3p, mmu-miR-451a, mmu-miR-455-3p, mmu-miR-466a-3p, mmu-miR-466a-5p, mmu-miR-466b-3p, mmu-miR-466c-3p, mmu-miR-466d-3p, mmu-miR-466d-5p, mmu-miR-466e-3p, mmu-miR-466e-5p, mmu-miR-466f-3p, mmu-miR-466h-3p, mmu-miR-466i-3p, mmu-miR-466i-5p, mmu-miR-466k, mmu-miR-466l-3p, mmu-miR-466l-5p, mmu-miR-466m-3p,
mmu-miR-466n-3p, mmu-miR-466o-3p, mmu-miR-466p-3p, mmu-miR-466p-5p, mmu-miR-466q, mmu-miR-467a-5p, mmu-miR-467f, mmu-miR-467g, mmu-miR-468-3p, mmu-miR-487b-3p, mmu-miR-494-3p, mmu-miR-495-3p, mmu-miR-497a-5p, mmu-miR-503-5p, mmu-miR-505-5p, mmu-miR-509-5p, mmu-miR-511-3p, mmu-miR-511-5p, mmu-miR-5119, mmu-miR-5124a, mmu-miR-5125, mmu-miR-5127, mmu-miR-5128, mmu-miR-5134-5p, mmu-miR-5135,
mmu-miR-539-3p, mmu-miR-539-5p, mmu-miR-541-5p, mmu-miR-544-5p, mmu-miR-546, mmu-miR-665-3p, mmu-miR-669a-3-3p, mmu-miR-669a-3p, mmu-miR-669f-3p, mmu-miR-669i, mmu-miR-669j, mmu-miR-669m-3p, mmu-miR-669o-3p, mmu-miR-674-5p, mmu-miR-679-5p, mmu-miR-695, mmu-miR-697, mmu-miR-706, mmu-miR-709, mmu-miR-712-5p, mmu-miR-717, mmu-miR-741-3p, mmu-miR-758-3p, mmu-miR-7a-5p, mmu-miR-7b-5p,
mmu-miR-873a-5p, mmu-miR-875-5p, mmu-miR-876-5p, mmu-miR-881-3p, mmu-miR-9-5p, mmu-miR-92a-2-5p, mmu-miR-93-5p, mmu-miR-98-5p
